Organism: Caenorhabditis elegans
Source: WormBase phenotype annotations

Genes whose perturbation gives this phenotype (11):
- rrf-3 (RNA-directed RNA polymerase): (allele) WBPaper00035324
- deps-1 (P-granule-associated protein deps-1): (allele) WBPaper00035324
- eri-9 (Zc3h12a-like Ribonuclease NYN domain-containing protein): (allele) WBPaper00035199
- eri-1 (3'-5' exonuclease eri-1): (allele) WBPaper00035324
- mut-7 (Exonuclease mut-7): (allele) WBPaper00031962
- eri-3 (Reverse transcriptase domain-containing protein): (allele) WBPaper00035199
- prg-1 (Piwi-like protein 1): (allele) WBPaper00031961
- glp-4 (Valine--tRNA ligase): (allele) WBPaper00031961
- ergo-1 (Piwi domain-containing protein;Piwi-like protein ergo-1): (allele) WBPaper00035199; (allele) WBPaper00035324
- dcr-1 (Death-promoting deoxyribonuclease): (allele) WBPaper00035199; (allele) WBPaper00035324
- gtsf-1 (CHHC U11-48K-type domain-containing protein): (allele) WBPaper00054528

Further genes annotated to more specific terms (3):
sec-5, rde-8, pir-1

Phenotype: siRNA expression variant
Variations in the biogenesis and stability of the small interfering class of RNA molecules compared to control. In C. elegans these molecules are antisense to mRNA's and may be processed from long double-stranded RNA.
Identifier: WBPhenotype:0001776
Parent terms: is a RNA expression variant
Child terms with annotated genes: siRNA processing defective (3)
